GO term: prominosome
Species: Rattus norvegicus
Database: Gene Ontology annotations
Description: An extracellular membrane-bounded vesicle that contains prominin proteins (in mouse Prom1/CD33 or Prom2) and are found in body fluids including ventricular fluid, saliva, urine and seminal fluid. In the ventricular fluid of the developing mouse brain two major classes of these particles have been observed (P2 particles of 500-1000 nm and P4 particles of 50-80 nm) which likely originate from microvilli, primary cilia and/or the midbody of neuroepithelial cells. The physiological role is not known.
Identifier: GO:0071914
Synonyms: prominin-containing extracellular membrane vesicle
Parent terms: is a extracellular vesicle
Aspect: cellular component
Evidence codes: IBA biological aspect of ancestor; IDA direct assay; ISO sequence orthology

Genes annotated directly (2):
- Prom1 (prominin 1): is active in, IBA | located in, ISO
- Prom2 (prominin 2): is active in, IBA | located in, IDA PMID:17109118; ISO
